Organism: Homo sapiens
Source: Enrichr library ClinVar 2025
Set type: genes associated with a disease
Resource: https://www.ncbi.nlm.nih.gov/clinvar/

Genes (54):
- CFAP418 (cilia and flagella associated protein 418)
- CERKL (CERK like autophagy regulator)
- ACBD5 (acyl-CoA binding domain containing 5)
- CLN3 (CLN3 lysosomal/endosomal transmembrane protein, battenin)
- PROM1 (prominin 1)
- SEMA4A (semaphorin 4A)
- RAX2 (retina and anterior neural fold homeobox 2)
- CRX (cone-rod homeobox)
- MECP2 (methyl-CpG binding protein 2)
- CNGB3 (cyclic nucleotide gated channel subunit beta 3)
- RDH12 (retinol dehydrogenase 12)
- CEP78 (centrosomal protein 78)
- FAM161A (FAM161 centrosomal protein A)
- PCARE (photoreceptor cilium actin regulator)
- CDH23 (cadherin related 23)
- SGSH (N-sulfoglucosamine sulfohydrolase)
- POC1B (POC1 centriolar protein B)
- GUCA1ANB-GUCA1A (GUCA1ANB-GUCA1A readthrough)
- IMPG2 (interphotoreceptor matrix proteoglycan 2)
- ARL6 (ARF like GTPase 6)
- CRB1 (crumbs cell polarity complex component 1)
- CDHR1 (cadherin related family member 1)
- CRLF1 (cytokine receptor like factor 1)
- CACNA1F (calcium voltage-gated channel subunit alpha1 F)
- RHOD (ras homolog family member D)
- AIPL1 (AIP like 1 HSP90 co-chaperone)
- NMNAT1 (nicotinamide nucleotide adenylyltransferase 1)
- CEP290 (centrosomal protein 290)
- ALMS1 (ALMS1 centrosome and basal body associated protein)
- RIMS1 (regulating synaptic membrane exocytosis 1)
- GUCA1B (guanylate cyclase activator 1B)
- RPGR (retinitis pigmentosa GTPase regulator)
- NR2E3 (nuclear receptor subfamily 2 group E member 3)
- DRAM2 (DNA damage regulated autophagy modulator 2)
- TRPM1 (transient receptor potential cation channel subfamily M member 1)
- SNRNP200 (small nuclear ribonucleoprotein U5 subunit 200)
- EYS (EGF-like photoreceptor maintenance factor)
- MAPRE2 (microtubule associated protein RP/EB family member 2)
- GUCY2D (guanylate cyclase 2D, retinal)
- USH2A (usherin)
- RAB28 (RAB28, member RAS oncogene family)
- ABCA4 (ATP binding cassette subfamily A member 4)
- UNC119 (unc-119 lipid binding chaperone)
- ADAM9 (ADAM metallopeptidase domain 9)
- MERTK (MER proto-oncogene, tyrosine kinase)
- RPGRIP1 (RPGR interacting protein 1)
- RPE65 (retinoid isomerohydrolase RPE65)
- CNGA1 (cyclic nucleotide gated channel subunit alpha 1)
- CABP4 (calcium binding protein 4)
- PRPH2 (peripherin 2)
- BEST1 (bestrophin 1)
- PITPNM3 (PITPNM family member 3)
- MFSD8 (major facilitator superfamily domain containing 8)
- TTLL10 (tubulin tyrosine ligase like 10)

Set: CONE-ROD DYSTROPHY
